# selenium binding

Organism: Escherichia coli K-12
Source: Gene Ontology annotations
Aspect: molecular function
Evidence codes: IDA direct assay

Binding to a selenium (Se) ion.

Genes annotated directly (1):
- fdnG (formate dehydrogenase N subunit alpha): enables, IDA PMID:1099093; IDA PMID:11884747

Identifier: GO:0008430
Parent terms: is a small molecule binding
